Disease: ataxia-telangiectasia-like disorder 1
Species: Rattus norvegicus
Database: Rat Genome Database disease ontology annotations
Description: An autosomal recessive cerebellar ataxia that is characterized clinically by progressive cerebellar degeneration resulting in ataxia and oculomotor apraxia and that has material basis in homozygous or compound heterozygous mutation in the MRE11A gene (MRE11) on chromosome 11q21.
Identifier: DOID:0081384
Synonyms: ATLD1; MRE11-RELATED CONDITION
Parent terms: is a Ataxia Telangiectasia Like Disorder
Evidence codes: ISO sequence orthology

Genes annotated directly (1):
- Mre11 (MRE11 double strand break repair nuclease): ISO from OMIM; ISO from ClinVar PMID:10612394
